Organism: Homo sapiens
Source: Probes & Drugs

Targets (18):
- PRKCQ (protein kinase C theta): inhibitor; biochemical pActivity 6.22
- PRKCB (protein kinase C beta): biochemical pActivity 6.27
- EPHA5 (EPH receptor A5): inhibitor; biochemical pActivity 5.92
- FLT4 (fms related receptor tyrosine kinase 4): inhibitor; biochemical pActivity 5.79
- GSK3A (glycogen synthase kinase 3 alpha): inhibitor; biochemical pActivity 6.45
- RET (ret proto-oncogene): inhibitor; biochemical pActivity 5.92
- FER (FER tyrosine kinase): inhibitor; biochemical pActivity 5.98
- ERCC2 (ERCC excision repair 2, TFIIH core complex helicase subunit): inhibitor; biochemical pActivity 6.16
- GSK3B (glycogen synthase kinase 3 beta): inhibitor; biochemical pActivity 6.5
- PRKCG (protein kinase C gamma): biochemical pActivity 6.27
- PTK2B (protein tyrosine kinase 2 beta): inhibitor; biochemical pActivity 6.08
- GAK (cyclin G associated kinase): inhibitor; biochemical pActivity 6.08
- AAK1 (AP2 associated kinase 1): inhibitor; biochemical pActivity 5.83
- PLK4 (polo like kinase 4): inhibitor; biochemical pActivity 5.96
- PRKACA (protein kinase cAMP-activated catalytic subunit alpha): biochemical pActivity 5.49
- PRKCA (protein kinase C alpha): inhibitor; biochemical pActivity 5.67
- CDK7 (cyclin dependent kinase 7): inhibitor; biochemical pActivity 6.13
- PRKCD (protein kinase C delta): inhibitor; biochemical pActivity 5.74

Compound: RO0318365-001
